# BL8716 (SEC31A)

Organism: Homo sapiens
Source: Harmonizome dataset NURSA Protein Complexes
Set type: protein complex
Association: protein-protein complex associations by identification of protein in complex recovered using IP-MS
Measurement: protein complex by immuno-precipitation followed by mass spectrometry

Genes (67):
- CCDC62 (coiled-coil domain containing 62)
- TUBB4B (tubulin beta 4B class IVb)
- RUVBL2 (RuvB like AAA ATPase 2)
- APOF (apolipoprotein F)
- PIK3C3 (phosphatidylinositol 3-kinase catalytic subunit type 3)
- HNRNPR (heterogeneous nuclear ribonucleoprotein R)
- CEP85 (centrosomal protein 85)
- NUDT21 (nudix hydrolase 21)
- TUBB6 (tubulin beta 6 class V)
- DNM3 (dynamin 3)
- WDR47 (WD repeat domain 47)
- RFC5 (replication factor C subunit 5)
- RPS8 (ribosomal protein S8)
- HSPA2 (heat shock protein family A (Hsp70) member 2)
- RPL8 (ribosomal protein L8)
- TOP2A (DNA topoisomerase II alpha)
- TCOF1 (treacle ribosome biogenesis factor 1)
- HNRNPU (heterogeneous nuclear ribonucleoprotein U)
- TJP2 (tight junction protein 2)
- SNRPA1 (small nuclear ribonucleoprotein polypeptide A')
- SEC13 (SEC13 homolog, nuclear pore and COPII component)
- TRIM28 (tripartite motif containing 28)
- CLTC (clathrin heavy chain)
- EXOSC10 (exosome component 10)
- SEC23IP (SEC23 interacting protein)
- MYH9 (myosin heavy chain 9)
- TUBB2A (tubulin beta 2A class IIa)
- SHKBP1 (SH3KBP1 binding protein 1)
- PDCD6 (programmed cell death 6)
- SCYL1 (SCY1 like pseudokinase 1)
- HSPA8 (heat shock protein family A (Hsp70) member 8)
- HSPA6 (heat shock protein family A (Hsp70) member 6)
- CHCHD2 (coiled-coil-helix-coiled-coil-helix domain containing 2)
- RPS4Y1 (ribosomal protein S4 Y-linked 1)
- TUBB (tubulin beta class I)
- CDK4 (cyclin dependent kinase 4)
- DNM2 (dynamin 2)
- EEF1A2 (eukaryotic translation elongation factor 1 alpha 2)
- SRGAP3 (SLIT-ROBO Rho GTPase activating protein 3)
- VIM (vimentin)
- C1QBP (complement C1q binding protein)
- SMARCE1 (SWI/SNF related BAF chromatin remodeling complex subunit E1)
- DDX5 (DEAD-box helicase 5)
- PSRC1 (proline and serine rich coiled-coil 1)
- MTCL2 (microtubule crosslinking factor 2)
- SEC31A (SEC31 homolog A, COPII component)
- LMNA (lamin A/C)
- PGAM5 (PGAM family member 5, mitochondrial serine/threonine protein phosphatase)
- KCTD3 (potassium channel tetramerization domain containing 3)
- NAT10 (N-acetyltransferase 10)
- CPSF6 (cleavage and polyadenylation specific factor 6)
- PCBP2 (poly(rC) binding protein 2)
- PARP1 (poly(ADP-ribose) polymerase 1)
- ACTG1 (actin gamma 1)
- NUCLEOLIN (nucleolin multifunctional protein)
- COIL (coilin)
- TUBA3E (tubulin alpha 3e)
- RAD54B (RAD54 homolog B)
- TUBA1C (tubulin alpha 1c)
- HNRNPK (heterogeneous nuclear ribonucleoprotein K)
- CPD (carboxypeptidase D)
- HSPA5 (heat shock protein family A (Hsp70) member 5)
- DST (dystonin)
- HSPA1B (heat shock protein family A (Hsp70) member 1B)
- RPL11 (ribosomal protein L11)
- TOP2B (DNA topoisomerase II beta)
- EXPH5 (exophilin 5)
